# Miglustat

Organism: Homo sapiens
Source: DSigDB
Evidence: ChEMBL activity

Targets (1):
- GANAB (glucosidase II alpha subunit)
